GO term: ventricular cardiac myofibril assembly
Species: Canis lupus familiaris
Database: Gene Ontology annotations
Description: The process whose specific outcome is the progression of the ventricular cardiac myofibril over time, from its formation to the mature structure. A cardiac myofibril is a myofibril specific to cardiac muscle cells.
Identifier: GO:0055005
Synonyms: ventricular heart myofibril development
Parent terms: is a cardiac myofibril assembly; part of ventricular cardiac muscle cell development
Aspect: biological process
Evidence codes: IEA electronic annotation

Genes annotated directly (1):
- PROX1 (prospero homeobox 1): involved in, IEA
